congenital bile acid synthesis defect 6
Mus musculus, Alliance of Genome Resources disease annotations

A congenital bile acid synthesis defect characterized by increased liver enzymes, decreased cholesterol, and increased serum and urine levels of bile acid intermediates that has material basis in homozygous mutation in the ACOX2 gene on chromosome 3p14.

Identifier: DOID:0111067
Synonyms: CBAS6
Parent terms: is a congenital bile acid synthesis defect
Evidence codes: IEA electronic annotation

Associated genes (1):
- Acox2 (acyl-Coenzyme A oxidase 2, branched chain): implicated via orthology, IEA based on ACOX2 (Hsa)
